# p4244

Organism: Homo sapiens
Source: Harmonizome dataset GeneRIF Biological Term Annotations
Set type: biological term
Association: gene-biological term associations from literature-supported statements describing functions of genes
Measurement: association by literature curation

Genes (42):
- ADIPOQ (adiponectin, C1Q and collagen domain containing)
- AKT1 (AKT serine/threonine kinase 1)
- ANGPT1 (angiopoietin 1)
- ANGPT2 (angiopoietin 2)
- BRAF (B-Raf proto-oncogene, serine/threonine kinase)
- CCL2 (C-C motif chemokine ligand 2)
- CCR2 (C-C motif chemokine receptor 2)
- CCR3 (C-C motif chemokine receptor 3)
- CD40 (CD40 molecule)
- CNR1 (cannabinoid receptor 1)
- CXCL8 (C-X-C motif chemokine ligand 8)
- EDN1 (endothelin 1)
- EGF (epidermal growth factor)
- EGR1 (early growth response 1)
- EPO (erythropoietin)
- FGF2 (fibroblast growth factor 2)
- HMOX1 (heme oxygenase 1)
- IGF1 (insulin like growth factor 1)
- IL10 (interleukin 10)
- IL6ST (interleukin 6 cytokine family signal transducer)
- INS (insulin)
- KDR (kinase insert domain receptor)
- LAG3 (lymphocyte activating 3)
- MAPK1 (mitogen-activated protein kinase 1)
- MAPK14 (mitogen-activated protein kinase 14)
- MAPK3 (mitogen-activated protein kinase 3)
- MUC1 (mucin 1, cell surface associated)
- NOX3 (NADPH oxidase 3)
- PRSS1 (serine protease 1)
- PSAP (prosaposin)
- PTGER4 (prostaglandin E receptor 4)
- PTGS2 (prostaglandin-endoperoxide synthase 2)
- PTH (parathyroid hormone)
- ROCK1 (Rho associated coiled-coil containing protein kinase 1)
- SELL (selectin L)
- SMAD3 (SMAD family member 3)
- TNF (tumor necrosis factor)
- TP53 (tumor protein p53)
- UCN (urocortin)
- UCN2 (urocortin 2)
- UCN3 (urocortin 3)
- VEGFA (vascular endothelial growth factor A)
